Organism: Homo sapiens
Source: Enrichr library Rummagene transcription factors
Set type: gene sets mined from supplementary tables of open-access papers
Resource: https://rummagene.com/

Genes (24):
- XYLT2 (xylosyltransferase 2)
- PNP (purine nucleoside phosphorylase)
- P2RX4 (purinergic receptor P2X 4)
- SELENBP1 (selenium binding protein 1)
- TRO (trophinin)
- BCAT1 (branched chain amino acid transaminase 1)
- NOTCH2 (notch receptor 2)
- WWTR1 (WW domain containing transcription regulator 1)
- GRPEL1 (GrpE like 1, mitochondrial)
- MBOAT2 (membrane bound glycerophospholipid O-acyltransferase 2)
- PHB1 (prohibitin 1)
- EIF2S1 (eukaryotic translation initiation factor 2 subunit alpha)
- ADCY1 (adenylate cyclase 1)
- EVI5 (ecotropic viral integration site 5)
- NINJ1 (ninjurin 1)
- ATP2B4 (ATPase plasma membrane Ca2+ transporting 4)
- MXD4 (MAX dimerization protein 4)
- PAFAH1B1 (platelet activating factor acetylhydrolase 1b regulatory subunit 1)
- RAPGEF5 (Rap guanine nucleotide exchange factor 5)
- NFYC (nuclear transcription factor Y subunit gamma)
- ITIH1 (inter-alpha-trypsin inhibitor heavy chain 1)
- ZNFX1 (zinc finger NFX1-type containing 1)
- SERPINB2 (serpin family B member 2)
- SLC66A3 (solute carrier family 66 member 3)

Gene list: PMC8724844-bt-30-1-98-supple2.xlsx-Hallmark pathways-KLF2 KLF2
Study: PMC8724844
